Organism: Homo sapiens
Source: miEAA, miRWalk GO mature

microRNAs (52):
hsa-let-7a-5p hsa-let-7b-5p hsa-let-7c-5p hsa-let-7f-5p hsa-let-7g-5p hsa-miR-1-3p hsa-miR-103a-3p hsa-miR-10a-5p hsa-miR-10b-5p hsa-miR-124-3p hsa-miR-125a-5p hsa-miR-125b-5p hsa-miR-130a-3p hsa-miR-130b-3p hsa-miR-135b-5p hsa-miR-141-3p hsa-miR-146a-5p hsa-miR-148a-3p hsa-miR-148b-3p hsa-miR-16-5p hsa-miR-183-5p hsa-miR-186-5p hsa-miR-191-5p hsa-miR-192-5p hsa-miR-193b-3p
hsa-miR-19b-1-5p hsa-miR-205-5p hsa-miR-21-5p hsa-miR-215-5p hsa-miR-22-3p hsa-miR-24-3p hsa-miR-26b-5p hsa-miR-29a-3p hsa-miR-29c-3p hsa-miR-30b-5p hsa-miR-30c-5p hsa-miR-31-3p hsa-miR-320a-3p hsa-miR-328-3p hsa-miR-330-5p hsa-miR-335-5p hsa-miR-346 hsa-miR-34a-5p hsa-miR-375-3p hsa-miR-425-5p hsa-miR-500a-3p hsa-miR-505-3p hsa-miR-520h hsa-miR-598-3p hsa-miR-615-3p
hsa-miR-760 hsa-miR-93-5p

microRNA set: GO0042476 odontogenesis
